ammonium transmembrane transporter activity
Homo sapiens, Harmonizome dataset GO Molecular Function Annotations 2015

Catalysis of the transfer of ammonium from one side of a membrane to the other. Ammonium is the cation NH4+ which is formed from N2 by root-nodule bacteria in leguminous plants and is an excretory product in ammonotelic animals. (Gene Ontology, GO_0008519)

Link: http://amigo.geneontology.org/amigo/term/GO:0008519
Set type: molecular function

Genes (22):
- AQP1 (aquaporin 1 (Colton blood group))
- AZIN2 (antizyme inhibitor 2)
- OAZ3 (ornithine decarboxylase antizyme 3)
- RHAG (Rh associated glycoprotein)
- RHBG (Rh family B glycoprotein)
- RHCE (Rh blood group CcEe antigens)
- RHCG (Rh family C glycoprotein)
- RHD (Rh blood group D antigen)
- SLC12A2 (solute carrier family 12 member 2)
- SLC18A2 (solute carrier family 18 member A2)
- SLC18A3 (solute carrier family 18 member A3)
- SLC22A1 (solute carrier family 22 member 1)
- SLC22A16 (solute carrier family 22 member 16)
- SLC22A2 (solute carrier family 22 member 2)
- SLC22A3 (solute carrier family 22 member 3)
- SLC22A4 (solute carrier family 22 member 4)
- SLC22A5 (solute carrier family 22 member 5)
- SLC44A1 (solute carrier family 44 member 1)
- SLC44A2 (solute carrier family 44 member 2 (CTL2 blood group))
- SLC5A7 (solute carrier family 5 member 7)
- SLC6A3 (solute carrier family 6 member 3)
- SLC6A4 (solute carrier family 6 member 4)
